# AMPA glutamate receptor complex

Organism: Homo sapiens
Source: Gene Ontology annotations
Aspect: cellular component
Evidence codes: IBA biological aspect of ancestor; IDA direct assay; IEA electronic annotation; ISS sequence or structural similarity; NAS non-traceable author statement

An assembly of four or five subunits which form a structure with an extracellular N-terminus and a large loop that together form the ligand binding domain. The C-terminus is intracellular. The ionotropic glutamate receptor complex itself acts as a ligand gated ion channel; on binding glutamate, charged ions pass through a channel in the center of the receptor complex. The AMPA receptors mediate fast synaptic transmission in the CNS and are composed of subunits GluR1-4, products from separate genes. These subunits have an extracellular N-terminus and an intracellular C-terminus.

Genes annotated directly (11):
- GRID1 (glutamate ionotropic receptor delta type subunit 1): part of, IBA
- OLFM2 (olfactomedin 2): part of, ISS
- SHISA8 (shisa family member 8): part of, IBA
- GRIA1 (glutamate ionotropic receptor AMPA type subunit 1): part of, IDA PMID:23739980; NAS PMID:30872532; ISS; IBA; 1 more
- GRIA4 (glutamate ionotropic receptor AMPA type subunit 4): part of, ISS; IBA
- GRIA2 (glutamate ionotropic receptor AMPA type subunit 2): part of, NAS PMID:30872532; ISS; IBA
- CNIH3 (cornichon family AMPA receptor auxiliary protein 3): part of, ISS; IEA
- CNIH2 (cornichon family AMPA receptor auxiliary protein 2): part of, ISS
- GRID2 (glutamate ionotropic receptor delta type subunit 2): part of, IBA
- GRIA3 (glutamate ionotropic receptor AMPA type subunit 3): part of, ISS; IBA
- DLG4 (discs large MAGUK scaffold protein 4): part of, ISS; IEA

Genes annotated directly: part of, IBA; IEA (5):
VWC2L, VWC2, ABHD6, SHISA6, SHISA9

Genes annotated directly: part of, ISS; IBA; IEA (6):
CACNG2, CACNG3, CACNG4, CACNG5, CACNG7, CACNG8

Genes annotated directly: part of, IEA (5):
OLFM3 NRN1 SACM1L ABHD12 CPT1C

Shown not to apply (1):
- SHISA7 (shisa family member 7): part of, ISS

Identifier: GO:0032281
Synonyms: alpha-amino-3-hydroxy-5-methyl-4-isoxazolepropionic acid selective glutamate receptor complex; AMPA-selective glutamate receptor complex
Parent terms: is a ionotropic glutamate receptor complex
